GO term: beta-D-galactosyl-(1->3)-N-acetyl-beta-D-galactosaminide alpha-2,3- sialyltransferase activity
Species: Macaca mulatta
Database: Gene Ontology annotations
Description: Catalysis of the reaction: beta-D-galactosyl-(1->3)-N-acetyl-beta-D-galactosaminyl derivative + CMP-N-acetyl-beta-neuraminate = N-acetyl-alpha-neuraminyl-(2->3)-beta-D-galactosyl-(1->3)-N-acetyl-beta-D-galactosaminyl derivative + CMP + H+.
Identifier: GO:0047288
Synonyms: monosialoganglioside sialyltransferase
Parent terms: is a sialyltransferase activity
Aspect: molecular function
Evidence codes: IBA biological aspect of ancestor; IEA electronic annotation

Genes annotated directly (3):
- ST3GAL1 (ST3 beta-galactoside alpha-2,3-sialyltransferase 1): enables, IEA
- ST3GAL2 (ST3 beta-galactoside alpha-2,3-sialyltransferase 2): enables, IEA
- ST3GAL4 (ST3 beta-galactoside alpha-2,3-sialyltransferase 4): enables, IEA; IBA
